GO term: chromosome, telomeric region
Species: Candida parapsilosis CDC317
Database: Gene Ontology annotations
Description: The end of a linear chromosome, required for the integrity and maintenance of the end. A chromosome telomere usually includes a region of telomerase-encoded repeats the length of which rarely exceeds 20 bp each and that permits the formation of a telomeric loop (T-loop). The telomeric repeat region is usually preceded by a sub-telomeric region that is gene-poor but rich in repetitive elements. Some telomeres only consist of the latter part (for eg. D. melanogaster telomeres).
Identifier: GO:0000781
Parent terms: is a chromosomal region
Child terms with annotated genes: chromosome, subtelomeric region (13); chromosome, telomeric repeat region (14)
Aspect: cellular component
Evidence codes: IEA electronic annotation

Genes annotated directly (2):
- EST3 (telomerase subunit): located in, IEA
- IPL1 (aurora kinase): located in, IEA

Further genes annotated to more specific terms (26):
- CAS1 (ATP-dependent DNA helicase)
- CPAR2_600670 (uncharacterized protein)
- CPAR2_803900 (uncharacterized protein)
- CPAR2_805690 (polynucleotide 5'-hydroxyl-kinase)
- DDC1 (Ddc1p)
- DNA2 (bifunctional ATP-dependent DNA helicase/ssDNA endodeoxyribonuclease)
- ESC4 (Esc4p)
- HDA1 (histone deacetylase)
- HHT2 (histone)
- HHT21 (Hht21p)
- HST2 (histone deacetylase)
- HST3 (NAD-dependent histone deacetylase)
- HTA2 (histone H2A)
- MCD1 (kleisin alpha)
- MCM2 (MCM DNA helicase complex subunit)
- MEC1 (protein kinase)
- MRE11 (MRX complex nuclease subunit)
- PDS5 (Pds5p)
- PIF1 (DNA helicase)
- POL1 (DNA-directed DNA polymerase alpha catalytic subunit)
- POL2 (DNA polymerase epsilon catalytic subunit)
- POL3 (DNA-directed DNA polymerase delta)
- RFA1 (replication factor A subunit protein)
- SMX4 (U4/U6-U5 snRNP complex subunit)
- TBF1 (Tbf1p)
- TEN1 (Ten1p)
